Organism: Mus musculus (genes given as human orthologs)
Source: Harmonizome dataset Allen Brain Atlas Adult Mouse Brain Tissue Gene Expression Profiles
Set type: tissue
Association: gene-tissue associations by differential expression of gene across tissues
Measurement: gene expression by in situ hybridization

High expression (1079):
TBC1D5, ADCY10, CTH, SH2D4A, RASEF, CBY2, F11, ING1, TPRKB, CDCA4, CD46, FBXO27, SLIRP, LCN10, PHKG1, ART5, ANKRD60, VWC2L, AIMP1, SLC6A16, GGN, SLX4, LZIC, PDZK1, STAB2,
PIGT, DYNLT2B, TFEC, DCP2, USP31, DEPDC7, ANGPTL6, KDM5D, BBC3, ZFP3, BRICD5, PBRM1, LSP1, CRISPLD2, TBC1D15, ZNF654, MTDH, CR1L, MAP4K5, SLC4A8, GPX5, NUDT15, HAO1, LRRIQ4, FADS3,
ATG14, PIGB, EME1, RPUSD1, MIXL1, FKTN, DCUN1D3, HOXC6, TAAR9, MSGN1, CLN8, PAK4, ADAMDEC1, ASB11, ZBTB7C, SAT2, OR51I2, NMRAL1, WNT16, ATP6V0A1, RHOV, SRPRB, FOLR2, FAM111A, DHX37,
MOSPD3, RGSL1, GRIN1, FSAF1, SMU1, ZHX3, NKIRAS2, LY6G6C, WNT4, COQ3, HELT, GFUS, PLXNB3, ZCCHC17, MRM3, PNCK, TMEM252, HMGXB3, IKBKG, FOXO4, HNF1B, DDX60, CRPPA, LIG1, CMTM2,
TBX15, LY75, BICD1, STIL, CENPI, WDR89, MBL2, TCEA3, GCK, BCAS3, ZNF329, PGAP3, TMEM139, KIF26B, KLHL18, SPDYA, SRP54, USP5, PAPSS1, PRKD1, OLFM4, AAMDC, MRPL19, EIF5, GK5,
MPP1, HELB, NYNRIN, SZT2, NEURL1B, PPP2R1B, FBXO28, CCR2, CAPN3, CMPK2, PTPRT, CDC42BPB, NKAPL, DESI2, PAX7, ECM1, ARAP3, DTD1, ZNHIT1, GPR157, SPDL1, NAT1, RND1, FOXD2, HABP4,
MMRN2, YWHAZ, TYMS, PI4K2B, KIAA0319, NUS1, TMEM39A, BPIFA3, PRLHR, ATP2C2, DYDC1, CIMIP2B, THTPA, GHRH, ZNF142, FUCA2, LCOR, PYGO2, EPHB3, APLP1, COL2A1, ZFP2, PIGZ, TRIOBP, PRR18,
RSAD2, SCARB1, PRSS21, GRK2, SYMPK, KCNA7, KCNA10, MYL1, ERI2, PRSS42P, PRRX2, LRRN4, VPS41, KARS1, SNX19, PEX11A, TLR5, KCNS3, TNFSF14, FOXI2, KLF1, BLMH, GTF3C6, SMG6, PSMF1,
VSX2, RASSF5, PIGQ, MIMS1, NOD2, RRM1, KNOP1, CIDEC, SLC39A6, GPR155, PPP2R3C, GPBP1L1, ANKRD61, SLC35B3, PINX1, C1QL4, TEFM, C16orf86, KRT73, PIKFYVE, PRKAA1, GUCY1A2, DNAJC9, TMT1A, NLRP10,
PLK3, ZNF251, TMCO5A, TBXT, ZBTB35, MREG, HOXB3, RARA, CNDP2, ARID3A, CBY3, SMG8, RABGAP1, HJURP, FAIM2, OAS3, ZBTB40, GGT6, PCSK7, FASTKD1, FANCA, TGFBR3, TYR, NEB, IRX1,
METTL24, MGME1, FST, BHMT2, NAIF1, LIN52, IL33, LVRN, SLC34A2, TRIP6, MRPS6, C12orf60, GHSR, LEPROTL1, MEOX1, TAPBP, MTF1, ZBTB1, IL21, MIF, TRIM72, ESRP2, RRM2, RNF168, PCDHGB1,
SLC25A25, PDCD11, SPMIP10, UNCX, FAM174A, JAG2, NT5DC1, H3C8, PLEKHM3, ZNF326, RAF1, ST8SIA4, PTGDR2, AGK, PHOX2A, ANKLE1, CD48, ERICH6, HMGA1, TFAP2D, HDHD2, WNT2B, TULP4, RUSF1, EXOSC1,
DGLUCY, GLB1L3, STX11, ARHGEF12, COG3, NR1D1, ZNF707, NXNL2, ADGRG6, AK3, ENAH, BRCA2, ZNF605, OSTC, EI24, EIF3F, ABRAXAS2, ERAS, TAAR2, MRPS22, TGM5, HOXB2, CYSLTR1, LLGL1, FBXO33,
APC2, SCAND1, COPG2, ESF1, TMEM62, KRT12, LMAN2, C4orf50, STOX1, TYMP, NSMAF, RASL12, SAR1B, ADORA3, SHE, MYLK4, ASB5, FBXO46, ARHGEF10, CEP164, MXD3, GNE, C1QBP, C10orf71, THAP12,
TECR, ARHGEF1, APOL6, IMP3, MRE11, TMEM171, EIF3D, RAI1, METTL15, FGF20, SLC5A6, OLIG3, TNFRSF10A, PSTPIP2, FBXO31, EBAG9, IHH, RWDD3, ANO4, TAS2R38, ARMCX5, USP35, SPATA7, SEMA4C, XPNPEP2,
DUT, TMC4, CDC5L, ADGRE1, SPO11, BEND3, MORC1, RD3, DENR, TARM1, MPHOSPH8, EFNA3, PRG3, RNMT, DMRT3, BBOX1, HS6ST1, SIGLEC9, NUDT18, SLC35A5, INTS11, DPP9, SRARP, BMPR2, LOC100505478,
POU2AF3, HES2, CDKN2D, WNT6, DOP1B, GLT1D1, TRAF2, CLHC1, DIPK1A, AQP9, SYN1, PIGX, OR14J1, SLC30A5, ZMPSTE24, PLCD1, LRRC73, ACBD3, KCNA3, CLEC14A, GALNT12, TAB1, CRLF2, ERMARD, GPER1,
TTC9C, GLYAT, VPS35L, EPHB2, ZNF579, VPS37A, MDP1, CCR6, RTL8C, DHDDS, PGP, VIP, XRCC2, FLOT2, MBD3L1, KLHL12, GHR, SLC26A6, LMF1, PAX9, NME2, STK31, EML1, SH2D1B, IPMK,
LEPROT, BRS3, DOK4, CRYZ, NRF1, NPR3, VDAC3, DUSP2, RBIS, SPRR1A, KMT2B, ZNF518A, MRPL39, SLC12A8, NFAM1, E2F6, KLHL29, ABCC2, COQ5, EHD4, PEX16, S1PR4, WFIKKN1, MTOR, MOCS2,
XKR8, DTL, TPCN2, SDR39U1, DDIT4, DPY19L2, PKD1L3, NCKIPSD, JADE3, MRPL4, MUL1, ATP4A, STK10, FAM181B, APOA5, C12orf43, PKNOX1, TLCD3A, IFT74, KXD1, EIF2AK1, BCL6B, GPR150, LRRCC1, VGF,
CPEB3, CNDP1, CCDC174, YLPM1, WDR70, WDR31, PRELID3A, BRAT1, MID1, EPPK1, TCERG1L, NAPEPLD, CASP8AP2, CCDC134, DND1, SCAMP3, YIPF7, GPAT4, SLC23A3, PHF6, UBE2N, GEMIN5, SLA2, ACAD9, CTSW,
BMAL2, SLC25A40, RBM41, PNLIPRP1, NRG3, PAM16, TMEM216, LDOC1, DENND2C, SSBP3, PEX14, RIGI, HOXB5, BICDL1, MVD, NAA10, MED30, DDR1, EPHX3, ABHD12, PRPS1L1, BCAS2, KAT5, R3HDML, MZT1,
FAM170B, SSTR3, MMP19, PLD2, SIK3, ZNF24, SPZ1, SLC12A7, HS3ST1, JAK3, WASHC1, CYP26B1, EDEM1, DAD1, MAD1L1, SNAP47, ZBTB7B, WNT10B, CCDC9B, BMP5, MAEL, MKRN3, LOC100130301, ARL8A, GIMAP8,
NOX1, LGALS9B, HOXB6, NOXA1, FARSB, PAX4, SLC36A4, ACTR5, TTC27, GALNT4, PRIM1, DNMT3A, GADD45GIP1, SNAP25, FAM199X, ARRDC2, CNTNAP1, SYNRG, BUB1B, MYPOP, UROS, PLA2G4D, LRRC20, FBXL15, ZNF319,
TFRC, HOXC9, GPX2, LOC100132146, ATG12, PAPLN, NDUFA6, USP8, LMNB1, FDX1, HNRNPF, CAPN5, NAP1L2, TUBB4A, S100A4, TRMO, TIGD4, LHFPL1, CHRNA7, FCRL1, LCP2, YWHAH, SLC38A2, VSNL1, CCT6A,
PKP4, GSTM3, GARIN2, NUAK2, TRPV6, LHFPL3, NEURL2, UNC93A, PYCR2, CLCA4, NFIA, RANBP10, FZD6, TMEM225, ZNF618, SLC34A1, SMIM23, TOR1AIP1, VRTN, GPATCH2L, DNAJC1, ATG5, ZBTB7A, PCYT1B, CHRNA9,
E4F1, DDX11, NAE1, ITGA10, TBK1, BEND7, DNAAF6, PIGG, STX19, HCK, CCDC83, CCDC63, ADAM17, CCR5, LASP1, TM2D1, RNF157, BNIPL, SLC11A2, SYN3, TPD52L2, PPHLN1, ZMAT2, STARD9, UBQLN2,
TAT, ASTE1, TRPM2, USP18, MTF2, ACP1, RPAP1, GSPT2, MFSD2B, LMX1A, USP33, ABCC1, RNF6, SLC25A36, DMXL1, ARID1A, HOXC5, DNAI7, RAP2C, NCOA7, TOMM20, UFC1, C2CD4A, SLC2A3, CDRT4,
EAF1, CLTB, PHKG2, CCDC43, C1orf52, FGF6, STK33, RAB3A, PLEKHN1, H1-8, TRMT10A, CDK10, TJP3, G0S2, TSC22D4, SYNCRIP, CSDE1, VPS4A, GDI2, IGDCC4, KYAT3, BMP2K, CACNG4, FAM217A, SLC25A10,
ENY2, MRPL58, POLR3A, MTHFD2, MAP4K4, KANK1, CACUL1, PRR32, TUBB1, VPS29, TRMT61A, DEXI, ATIC, PREP, HGH1, MSH2, ARL4C, NDUFB8, TTC34, TRIP4, SNTA1, MLANA, BAG2, POLR1B, UBE2R2,
SC5D, NUDCD1, DMP1, TCIRG1, ITPKC, TEAD1, TYW3, DRG1, ANKRD28, AQP11, SLC27A2, MCM9, AANAT, PLAA, EIF4G3, RELA, NOD1, MRPL37, AGBL1, C4orf33, PLG, FLT1, STXBP1, BBS2, HOXC4,
FOXR1, KIN, ANGPTL2, GATM, OR51S1, COPA, PHETA2, KCNJ1, PLAC8, LIMK2, GAN, XRN1, TRIM36, FGL1, ADAM9, PDPN, COIL, FRMPD1, ADGRF1, TSPO, HS6ST2, MAFG, SIGMAR1, SMCO1, NKPD1,
SLC1A7, HYLS1, HACD1, DPEP3, CWC22, PATJ, SH3GL1, PARD6A, EIF1B, IGSF6, PARP16, NCF1, ZFP36, EVI2B, TNFRSF12A, ZW10, DLL4, PTPN9, CNTN2, KLHL26, DNAJB14, FFAR4, VSIG1, ATP6V1E1, PXN,
ADAM23, UPF3A, PHEX, ERVFRD-1, TIMM23, UBD, KIF5B, NFATC2IP, PDE8A, TMEM25, AFG1L, PEBP4, ZNF35, RND2, NOL11, CCDC47, KLHL24, PPIE, FAM168B, RBP2, IPO4, BICC1, PSMD11, PDE11A, MSTN,
AVL9, BMPER, KCP, EEF1E1, ALPL, TCP11L1, SLC7A13, MAP1LC3B, MYBL1, UBALD1, RBAK, FECH, MAP2, DCUN1D1, PTCD2, LYPD3, ANKIB1, TRIM10, UBE2V1, WDR12, GPAA1, MPPE1, DRD3, LIPE, CCM2,
IGSF23, INSC, SOX11, HOXA2, SNRPB2, ABHD14A, CPLX1, B4GALNT3, YWHAQ, FAM162B, ASB6, WNT3, RTN2, ATP6V1B2, FOXD3, KMT2A, NSDHL, PTPRM, ZNF502, HLX, BMAL1, USHBP1, LRRC14, SMG9, TRIM56,
GBP6, AGRN, TYW2, ADGRV1, HINT2, CENPP, CDHR5, COA4, ENTR1, SRMS, RGS10, VSIG10L, CRBN, OARD1, MED23, ETV3, UBA7, TG, BRWD1, FBXO7, NAA80, RXFP4, TREX1, BPIFA1, TIMCC,
LMOD3, MLXIPL, TRIM59, TTC39B, R3HCC1L, CDKN2B, TRIM2, KPNA6, AP1S2, VASH2, WNT8A, SLC2A4, PLBD2, CRYGB, MARCHF8, ANKAR, TMEM192, BTD, BCAR1, PARG, WDR64, TAOK3, NCS1, SLC39A9, SOS1,
FSHB, ALDH1L1, PRKAR2A, AURKC, SLC5A1, PRKDC, KRT35, CYP4F8, DIO1, RASSF7, HAS3, MSH6, CAMTA1, ATF3, SLC19A2, TCFL5, TK1, TLR8, SEMA4F, IBA57, TBX3, HOXA9, FTO, PAQR9, SCN4A,
PROX2, ATXN2, TUBD1, SLC26A8, CYP4A11, SPACA7, LOC100129361, AGA, SLC2A6, PAX8, ADAM32, PSMA7, NARS1, MBNL1, TTI2, LGI3, MDGA1, HDAC10, ZNF764, LIPT2, FNTA, PEX11B, SEC31A, PDLIM2, ABCC9,
TGFB3, RNF208, MROH6, ZBTB18, GNA13, P2RX2, TXLNG, UGT1A4, PNKD, ARHGEF28, HSCB, ADAMTS14, CELA1, ENTPD8, TPI1, GORASP2, PLSCR5, STOML2, GYS1, CROT, CCDC13, WDR35, SHROOM2, LATS1, BPNT2,
VEPH1, SERPINA3, MYB, CAMKK1, TXNDC9, ELOA, UBE2D2, MAP3K9, SLCO4C1, RDH10, MAVS, ARHGAP35, DOCK8, STAG2, GART, PRPF18, SUV39H2, MESP2, CALCRL, STX8, PCP2, NCDN, ANKRD46, CTF1, MTBP,
DCK, PTRHD1, THOC7, SLC5A2, INA, OR6B1, ATP6V0B, BMPR1B, GTF2H4, SLBP, EIF2S3, APMAP, MC3R, PARN, POC5, UBLCP1, NPAT, GORAB, SPDEF, SNURF, PSMC6, KCNIP1, ARL2, FREM2, SMARCA2,
ASIC1, RAG1, SLC22A24, PLEKHS1

Low expression (519):
WIPF1, PRKRIP1, PLEKHG6, SLC15A2, PXDN, CLPS, ZFP42, DNAJC4, SNRNP25, F3, ATAD1, ELMO2, MAU2, NDUFAF3, FAM180A, APOLD1, MFAP3, MEP1A, MCRIP1, ST18, ZNF346, CHCHD6, EGFL7, KMT5B, KANSL1,
AGXT, AUP1, NEURL3, DERA, PRR14, SLAMF6, NPEPPS, TRAM1, VPS45, MED7, SERPINA1, LPO, AMMECR1L, LXN, ALAS1, DARS2, UBE2T, ANKRD23, ESYT2, STAT6, RYR1, ASPH, IVNS1ABP, EEF1G, SHTN1,
TOM1, TAFA3, DOLPP1, SCYL3, ZMAT5, B3GNT3, RPL11, ZNF296, USP24, NAGPA, ITM2B, CLCA1, DGKG, TOMM6, HOOK2, BNIP2, SDCCAG8, PHF23, ST8SIA6, MED29, MYLIP, TRAFD1, ZNF334, CPPED1, KDM5B,
VMAC, ST6GAL2, SAXO5, LRRC42, SLC22A3, MATN4, CABP5, CYBB, TAGAP, NME7, SDHC, CCNJ, SULF2, F2RL1, RNASE1, SIKE1, CPLX4, SSR3, KCTD17, GLB1L2, ZFP36L1, GNB1, ARSK, IGFBP5, API5,
COMMD3, CCDC89, KRAS, RFC1, TTYH1, SAMD5, ENOX1, OR52I2, CCNG1, WWTR1, MEGF6, SH3RF2, MTFR1L, PIK3R6, SIRT3, NEDD8, LIPN, LBH, CTNND1, CA4, TAOK1, SUZ12, C17orf58, TSNAX, LZTR1,
BAP1, CD53, SPMAP1, ZC3H10, TMCO6, DNAI4, FLCN, SAYSD1, MTERF4, GFOD1, SNRNP35, ZMYND11, LIMA1, EXOSC7, MYL6B, CNOT6L, CCNK, AMACR, DLG5, KRT79, CSTF3, SPATA2, ZDHHC23, WBP4, SPCS1,
FERMT1, MYCBPAP, CDCA3, INMT, ZNF717, BTBD6, PLEKHA4, EPB41L2, VPS8, IRX4, AMZ2, IK, ZFPM2, HNRNPLL, MAMDC2, MAST3, EBP, ETF1, MTG2, MED25, LYSMD4, VPS52, REEP3, NXPH3, TMEM119,
TMBIM6, MARVELD3, ZBTB11, DCAF13, SRPX2, INHA, CES4A, FIRRM, TACC3, NAB1, ABRAXAS1, MMADHC, SLC17A5, UBE2I, PARVG, C3orf18, SENP6, GAPVD1, HACL2, MACROH2A1, YJU2, MCUR1, TMC8, ADIPOQ, DUSP12,
CAV3, ZCWPW1, TMEM132A, RPL22, RPAIN, PSMD3, ARHGAP20, PAPSS2, MOGAT2, PLA2G2F, ROM1, OTUD4, UBE2H, KLF15, CUL7, LLGL2, SLC25A42, AZGP1, EDEM3, SUPT4H1, NUCKS1, PPM1B, GRAP2, VTI1B, BCO1,
SPAM1, CASP7, FKBP1A, UBL7, MRPL33, ACAD8, SDK2, IGSF3, OSBPL3, ALDH6A1, NAGA, TMT1B, CD79A, SRSF11, EFCAB7, MCFD2, EMSY, ADNP2, SPP2, AGFG1, MICOS13, RETSAT, TRAF1, TYROBP, ILK,
FRMPD4, MMP12, ACADVL, ADAMTSL1, STAT5B, SCAMP4, PCDHGC3, SYDE2, RGS7BP, THYN1, HABP2, KDM3A, CDHR2, FCGR2A, KCNMB2, CERT1, NDUFS4, CDC42EP1, HNRNPH1, NARS2, NUDC, TREM1, PDX1, SKA2, SMC6,
SDC3, SECISBP2L, CASR, COX17, PRDX6, PCMTD2, SHANK3, PKM, MATCAP1, MRPS16, NT5DC2, CCL22, C7orf25, TOP1MT, SLC6A19, RNF24, INTS4, FLAD1, SLC38A10, SACK1G, ADH1C, MLF2, LACTB2, TUBGCP5, RILPL2,
TRIB2, SMIM24, PLCL2, EXOSC10, CDIPT, POP1, DCAF12L2, SLC16A11, STK32C, MADD, RCBTB1, FBXW5, LEMD2, R3HDM2, ANAPC16, PQBP1, STK4, PCDHGA3, RPL13, LRRC24, PSD2, EXOC3, NNAT, ALDH3A2, DCTN5,
BIRC7, SUCO, ATG13, CLIC3, DDX41, FUNDC2, SRSF6, C11orf68, TRAM1L1, FMO1, TMED7, HSD17B10, OR4D6, PRR3, EPM2AIP1, RTL6, IL34, APIP, RAG2, ASPSCR1, FERMT2, PLEKHO2, PRSS23, BATF3, UPP1,
APPL2, SLC68A1, NPM3, MRPL36, ELL, TEX56P, PES1, ZNF644, EXOC4, CILK1, PHAF1, HMGCS2, TBCCD1, PDE5A, UBE4A, PRPS2, AP3M2, DENND1C, SELL, ITPRIPL2, HOXC10, TERT, AMN1, OR9Q1, CBFA2T3,
SYCP2, RNASEK, ATP6V1F, PMM2, KRT5, TEX38, TNPO2, HNRNPDL, TXNRD2, RDH5, SYT17, CA13, CIMIP4, ATN1, CHMP7, IL9R, TTC8, FAM20B, VPS26A, SELPLG, RSBN1, RAC1, DDO, COTL1, PCBP4,
CNOT9, REEP2, GPR141, ZFAND6, CDK5R2, TRIM17, ZSWIM1, ZNF280D, RPRM, CES3, CDK17, LRRK2, RP1L1, SEC63, CUL2, MAP2K1, CASQ2, RTL4, ZNF436, EXT2, METTL16, TRPT1, SPRED1, KCNK16, DYNLRB2,
CCDC28A, BMP15, NABP2, HOATZ, MYO1B, SAP130, METTL8, UCP2, LRRC3B, ECT2, ELAPOR1, NOL4L, NCOA3, IFT38, WDR83, MLLT3, CREG1, EBI3, CLBA1, NECTIN2, CNOT10, IRF4, ZPR1, CDC40, SENP3,
TTPA, ARIH2, NFIX, B3GAT1, GGA1, HYAL3, SDS, FGF5, GRID2, RPA2, HSF5, SND1, PLA2G15, ZNF565, PNP, RHOD, EFCAB5, DCAF12, APBA3, STXBP4, PLPPR1, OAF, HBS1L, LRRC56, SPATS2,
BLK, HNRNPU, PHLDA1, DNAJB11, EIF3M, FABP3, S100A3, CSTPP1, GPR33, PRR23A, DDX24, ANPEP, VOPP1, FILIP1, ARHGAP1, PHPT1, CYB561, SELENOW, PRPF6, MRPL27, SLC16A13, EFHB, PRPF19, TMEM167B, ST14,
ZRANB3, EMC3, XAB2, KMT2C, SNX2, RAD9A, CCL2, COL22A1, LRRTM1, TMEFF2, RPE, ARID4A, KDELR1, CAVIN3, LUM, BROX, HMG20A, EIF3B, SCLY

Set: r10 part of dorsal parvicellular reticular formation
